Organism: Rattus norvegicus
Source: Rat Genome Database Pathway Ontology annotations
Evidence codes: IEA electronic annotation; ISO sequence orthology

Genes annotated directly: IEA from KEGG (19):
Aldh2 Acat2 Ldhal1 Aldh9a1 Ldhb Ehhadh Aldh1a7 Suclg1 Acacb Ldhc Acss2 Aldh7a1 Hadha Aldh1b1 Aldh3a2 Ldha Aldh1a1 Suclg2 Sucla2

Genes annotated directly: IEA from KEGG; ISO from SMPDB (14):
Mmut Mcee Acat1 Acadm Pccb Pcca Aldh6a1 Acss1 Echs1 Ldhal6b Abat Acaca Mlycd Hibch

Genes annotated directly: ISO from SMPDB (5):
- Acss3 (acyl-CoA synthetase short-chain family member 3)
- Bckdha (branched chain keto acid dehydrogenase E1 subunit alpha)
- Bckdhb (branched chain keto acid dehydrogenase E1 subunit beta)
- Dbt (dihydrolipoamide branched chain transacylase E2)
- Dld (dihydrolipoamide dehydrogenase)

Pathway: propanoate metabolic pathway
Those metabolic reactions involved in the synthesis, utilization and/or degradation of propanoate - any salt or ester of propanoic or propionic acid. Several propanoates are used in the food industry.
Identifier: PW:0000064
Parent terms: is a carbohydrate metabolic pathway
